Organism: Homo sapiens
Source: Enrichr library Rummagene kinases
Set type: gene sets mined from supplementary tables of open-access papers
Resource: https://rummagene.com/

Genes (92):
FOXP2, CIAO1, TMF1, TULP3, JUND, SLC33A2, NMI, CEBPB, BMAL1, TGIF1, MIS18BP1, KLF5, ATF5, RARA, DBP, PER3, MAFF, MXD3, PSIP1, TCEAL9, PHF11, SP1, GLIS2, EMX1, DR1,
CSRP1, BAZ1B, ADNP2, MECOM, SAP18, ESR1, CHD1L, DEPDC7, TEF, GATA2, CRIP2, NFIL3, STAT3, ELF3, DPF3, RNF144A, FOXM1, CITED2, KLF6, MAFK, JUNB, PER2, HOXD8, FOSL2, SALL3,
HLX, ANP32CP, ZNF277, TAL2, TGFB1I1, CEBPD, ARID5A, SMAD2, NFKBIE, YBX1, GTF2H1, EP300, BCL3, TFAP2B, NPAS2, RFX2, ESRRA, ANP32A, ZEB2, EZH1, LITAF, TFEC, NAB1, NRF1, RNF41,
ZNF185, ZFP37, MSRB2, PROX1, ZFP36, RUNX1, GATA6, ZNF711, RUNX1T1, JUN, E2F1, TRIP4, ETS2, KLF7, HES6, EGR1, IRF6

Gene list: PMC6920240-109 2019 1852 MOESM1 ESM.xlsx-A-Transcription Factors list-Transcription Factors In The PKD Signature Based On MSigDB Annotation PRKD1
Study: PMC6920240
